BIOCARTA_EFP_PATHWAY
Mus musculus, MSigDB 2026.2.Mm, BioCarta pathways

Estrogen-responsive protein Efp controls cell cycle and breast tumors growth

Members (13):
Ccnb1, Ccnb2, Cdk1, Cdk2, Cdk3, Cdk4, Cdk5, Cdk6, Cdk7, Esr1, Sfn, Smurf1, Trp53
